# IRF9 (interferon regulatory factor 9)

Organism: Homo sapiens
Source: ChEA3 tissue library, retina
Content: genes co-expressed with the factor in samples of this tissue

Co-expressed genes (300):
HSD17B14, MRPS6, TPP1, HIBADH, SPAG4, DHRS3, CYSTM1, NHERF1, NMB, GNS, NPC2, DVL3, ARHGAP1, LRRC1, LAMP2, NT5DC1, TMEM150A, TMED10, SPNS2, ABI1, SHISA5, ENPP2, ARHGEF3, MITF, FEZ2,
VGLL4, SDC2, SSH3, RNF13, ATP6V0E1, GPNMB, NUCB1, CDK18, MOCS1, PMP22, GEM, ALDH1A3, KLHL21, MYRF, SELENOM, TBC1D2B, C1RL, AC005682.6, ABHD14B, TRIM47, RASGEF1A, PLXND1, LGALS3BP, H6PD, PLCD3,
ABL2, SLC7A8, LHFPL2, C1R, KCTD11, ABR, PLK5, FCGRT, OXA1L, COL8A2, IRF7, TRAPPC3, WWTR1, TNFRSF14, ORAI3, SLC2A1, SDCBP, BIRC7, PLXNB2, PRDM16, ITGB4, LAMB2, GLB1, AP2M1, GCA,
CSTB, CA9, SPATA20, STK24, ADTRP, MAN2A1, CLIC6, PPCS, EPB41L4B, SPNS3, ZMYND15, GMPR2, NEU1, CTF1, HSDL2, HS1BP3, ANGPTL2, BABAM2, CGNL1, GM2A, STIM1, NSFL1C, MAN2B1, SLC12A4, PDPN,
TMEM219, ABHD4, EPHX1, SNAP23, CRTAP, TMEM164, BET1L, RILP, LDLRAP1, ITPKB, NFE2L1, FKBP2, PI4K2A, PRODH, TRPC4, TMEM179B, TMEM109, RFTN1, MFRP, DAAM2, ST3GAL4, GBA1, SERPINF2, S1PR5, PITPNA,
PDGFRB, SHB, CARNS1, ABCC1, GSTK1, PLXNB3, OSBPL1A, ZNF185, GJA1, LCN12, CD79A, AGA, ADAMTSL4, FZD6, HMGCL, SLC2A12, HEXA, UAP1L1, PDK2, ALDH9A1, TEX2, TM2D2, FUCA1, VEGFB, PPP2R5A,
PDLIM5, CYB5D2, SPG21, HACD1, ACOX2, CTSB, CRYL1, APP, SGSH, TXNDC11, RAB27A, SIRT2, CD63, GYS1, ZNF106, TOM1, LNX2, VPS18, ERGIC3, SYNGR2, CTSD, TMEM35B, DUSP4, ELOVL7, DNAJC4,
SUMF2, TMEM214, EEIG1, TMEM151A, SYTL3, PLTP, DDIT4L, SLC67A1, SLC45A2, C1S, PYCARD, ZFYVE1, GRAMD4, ALDOA, SCAMP2, SLC4A4, EMC7, SOSTDC1, DMRTA1, PLD5, BMP6, STYXL1, TPRN, P4HA1, LINC03040,
XBP1, ABCA2, CTNNAL1, RP11-889L3.4, BTN2A2, SERPINF1, TAP1, TIMP3, C8orf88, PIK3R2, LIPE, NAGLU, CD276, RAB11FIP1, CLDN19, PLEKHG3, ERMAP, COL18A1, TMEM59, BAIAP2, ITGAV, DPP7, SIDT2, TPD52L1, ARSA,
ALG12, IFTAP, FGFRL1, DIPK1A, PLAAT3, RNASEK, FAM234A, PIP5K1C, RPSAP44, HSD17B2, HPS3, TMEM139, GTF3A, C17orf107, REEP5, WDR81, PBX3, SFRP5, GLMP, EPS8L2, TMEM98, TMEM184B, CYP27A1, NFIX, BMF,
SNX3, BACE2, HDAC11, ECH1, TMEM191A, LAYN, STIM2, NUDT7, AIG1, LHFPL6, RGS14, NECTIN2, BMP4, CD164, RHOBTB2, CYB5R3, GBGT1, MTSS2, CTSL, PGM1, TXN2, EPAS1, PPP1R3B, PPIB, HAND2,
DENND1C, RETSAT, OR51E2, PIGT, FAM110C, SGK1, GPR143, IL17RE, GSX2, ZNF581, MFAP3L, SLC13A3, RP11-3K24.1, STRIP2, AC007325.2, GPRC5C, ACY1, KATNA1, MANF, CYTL1, SEMA3C, TMEM14A, MAN1C1, BSG, EFEMP1
